Pathway: thio-molybdenum cofactor biosynthesis
Species: Homo sapiens
Database: Biocyc, Enrichment Map gene sets
Identifier: PWY-5963

Genes (1):
- MOCOS (molybdenum cofactor sulfurase)
